sodium ion export across plasma membrane
Rattus norvegicus, Gene Ontology annotations

The directed movement of sodium ions from inside of a cell, across the plasma membrane and into the extracellular region.

Identifier: GO:0036376
Synonyms: sodium ion export from cell
Parent terms: is a sodium ion transmembrane transport; is a export across plasma membrane
Aspect: biological process
Evidence codes: IBA biological aspect of ancestor; IDA direct assay; IEA electronic annotation; ISO sequence orthology; ISS sequence or structural similarity

Genes annotated directly (11):
- Atp1a1 (ATPase Na+/K+ transporting subunit alpha 1): involved in, IDA PMID:18075585; IBA; ISO
- Atp1a2 (ATPase Na+/K+ transporting subunit alpha 2): involved in, IBA; IEA; ISO
- Atp1a3 (ATPase Na+/K+ transporting subunit alpha 3): involved in, IBA; ISO
- Atp1b1 (ATPase Na+/K+ transporting subunit beta 1): involved in, IBA; IEA; ISO
- Atp1b2 (ATPase Na+/K+ transporting subunit beta 2): involved in, IBA; ISO
- Atp1b3 (ATPase Na+/K+ transporting subunit beta 3): involved in, IBA; ISO
- Fxyd2 (FXYD domain-containing ion transport regulator 2): involved in, ISO
- Nppa (natriuretic peptide A): acts upstream of or within, ISO
- Slc4a4 (solute carrier family 4 member 4): involved in, ISO
- Slc8a1 (solute carrier family 8 member A1): involved in, IDA PMID:11916852; ISO
- Slc9a1 (solute carrier family 9 member A1): involved in, ISS

Genes annotated directly: involved in, IBA (4):
- Atp12a (ATPase H+/K+ transporting non-gastric alpha2 subunit)
- Atp1a4 (ATPase Na+/K+ transporting subunit alpha 4)
- Atp4a (ATPase H+/K+ transporting subunit alpha)
- Atp4b (ATPase H+/K+ transporting subunit beta)
